Disease: Coffin-Siris syndrome 7
Species: Homo sapiens
Database: Alliance of Genome Resources disease annotations
Description: A Coffin-Siris syndrome characterized by global developmental delay with mild to moderate intellectual disability, speech impairment, behavioral abnormalities, poor overall growth, coarse facial features, and hypoplastic fifth toenails that has material basis in heterozygous mutation in the DPF2 gene on chromosome 11q13.1.
Identifier: DOID:0112369
Synonyms: CSS7
Parent terms: is a Coffin-Siris syndrome
Evidence codes: IAGP association of genotype and phenotype

Associated genes (1):
- DPF2 (double PHD fingers 2): implicated, IAGP
